Gene set: GOBP_NERVOUS_SYSTEM_PROCESS_INVOLVED_IN_REGULATION_OF_SYSTEMIC_ARTERIAL_BLOOD_PRESSURE
Species: Homo sapiens
Database: MSigDB 2026.2.Hs, GO biological process
Description: nervous system process involved in regulation of systemic arterial blood pressure
Exact source: GO:0001976

Members (8):
ACE2 CALCA CARTPT DRD2 KCNK3 SOD2 TACR1 TNNI3
